CPZ (Homo sapiens): relations recorded in MSigDB transcription factor motif sets

CPZ has its expression controlled by HNF1A; MAFG; NFE2L1; TCF3.